Organism: Sus scrofa
Source: Gene Ontology annotations
Aspect: biological process
Evidence codes: IEA electronic annotation

Genes annotated directly (2):
- FGR (FGR proto-oncogene, Src family tyrosine kinase): involved in, IEA
- SPHK2 (sphingosine kinase 2): involved in, IEA

Further genes annotated to more specific terms (4):
PLA2G3, SNX4, VAMP7, VAMP8

GO term: positive regulation of mast cell degranulation
Any process that activates or increases the frequency, rate or extent of mast cell degranulation.
Identifier: GO:0043306
Synonyms: positive regulation of mast cell granule exocytosis; up regulation of mast cell degranulation; up-regulation of mast cell degranulation; upregulation of mast cell degranulation
Parent terms: is a positive regulation of leukocyte degranulation; is a regulation of mast cell degranulation
Regulates: positively regulates mast cell degranulation
Child terms with annotated genes: positive regulation of histamine secretion by mast cell (4)
